GO term: ribosome assembly
Species: Caenorhabditis elegans
Database: Gene Ontology annotations
Description: The aggregation, arrangement and bonding together of the mature ribosome and of its subunits.
Identifier: GO:0042255
Parent terms: is a membraneless organelle assembly; part of ribosome biogenesis
Child terms with annotated genes: ribosomal large subunit assembly (12); ribosomal small subunit assembly (8); cytosolic ribosome assembly (4); mitochondrial ribosome assembly (6)
Aspect: biological process
Evidence codes: IEA electronic annotation

Genes annotated directly (1):
- C43E11.9 (60S ribosome subunit biogenesis protein NIP7 homolog): involved in, IEA

Further genes annotated to more specific terms (24):
- C50F4.12 (Transcription termination factor 3, mitochondrial)
- eif-6 (Eukaryotic translation initiation factor 6)
- eral-1 (GTPase Era, mitochondrial)
- F10E7.5 (Ribosome assembly factor mrt4)
- F45G2.9 (rRNA methyltransferase 2, mitochondrial)
- F55F10.1 (Midasin;VWFA domain-containing protein)
- F55F8.3 (Periodic tryptophan protein 2 homolog)
- F57B10.8 (Activator of basal transcription 1)
- K10C3.5 (Elongation factor-like 1;Tr-type G domain-containing protein)
- K12H4.3 (Ribosome biogenesis protein BRX1 homolog)
- mals-1 (Mitochondrial Assembly of ribosomal Large Subunit)
- mtg-1 (CP-type G domain-containing protein;Mitochondrial GTPase 1)
- noa-1 (G domain-containing protein)
- nol-53 (Ribosome biogenesis protein NOP53)
- nsun-2 (Doublecortin domain-containing protein;SAM-dependent MTase RsmB/NOP-type domain-containing protein;tRNA (cytosine(34)-C(5))-methyltransferase)
- rpl-5 (Large ribosomal subunit protein uL18)
- rps-14 (Small ribosomal subunit protein uS11)
- rps-28 (Small ribosomal subunit protein eS28)
- rpsa-1 (Small ribosomal subunit protein uS2)
- rrsr-1 (Ribosome biogenesis regulatory protein homolog)
- sbds-1 (Ribosome maturation protein SBDS)
- W09G3.7 (Williams-Beuren syndrome chromosomal region 16 protein;uncharacterized protein)
- Y54E10A.10 (Ribosome production factor 2 homolog)
- ZC434.4 (Ribosomal RNA-processing protein 7 homolog)
